Organism: Homo sapiens
Source: Enrichr library PFOCR Pathways 2023
Set type: genes read from a pathway figure of a published paper
Resource: https://pfocr.wikipathways.org/

Genes (94):
- MALT1 (MALT1 paracaspase)
- HRAS (HRas proto-oncogene, GTPase)
- PDCD1 (programmed cell death 1)
- MAPK14 (mitogen-activated protein kinase 14)
- CARD11 (caspase recruitment domain family member 11)
- IL5 (interleukin 5)
- AKT3 (AKT serine/threonine kinase 3)
- PDPK1 (3-phosphoinositide dependent protein kinase 1)
- ICOS (inducible T cell costimulator)
- PTPRC (protein tyrosine phosphatase receptor type C)
- PRKCQ (protein kinase C theta)
- NFKB1 (nuclear factor kappa B subunit 1)
- MAP2K2 (mitogen-activated protein kinase kinase 2)
- MAP2K1 (mitogen-activated protein kinase kinase 1)
- CSF2 (colony stimulating factor 2)
- CD247 (CD247 molecule)
- NRAS (NRAS proto-oncogene, GTPase)
- CD3G (CD3 gamma subunit of T-cell receptor complex)
- DLG1 (discs large MAGUK scaffold protein 1)
- CD28 (CD28 molecule)
- FYN (FYN proto-oncogene, Src family tyrosine kinase)
- LCP2 (lymphocyte cytosolic protein 2)
- PIK3R2 (phosphoinositide-3-kinase regulatory subunit 2)
- NCK1 (NCK adaptor protein 1)
- IL10 (interleukin 10)
- RELA (RELA proto-oncogene, NF-kB subunit)
- CD8B (CD8 subunit beta)
- CTLA4 (cytotoxic T-lymphocyte associated protein 4)
- BCL10 (BCL10 immune signaling adaptor)
- LCK (LCK proto-oncogene, Src family tyrosine kinase)
- PPP3CB (protein phosphatase 3 catalytic subunit beta)
- PAK3 (p21 (RAC1) activated kinase 3)
- PIK3R3 (phosphoinositide-3-kinase regulatory subunit 3)
- ZAP70 (zeta chain of T cell receptor associated protein kinase 70)
- PTPN6 (protein tyrosine phosphatase non-receptor type 6)
- PAK1 (p21 (RAC1) activated kinase 1)
- AKT2 (AKT serine/threonine kinase 2)
- MAP3K14 (mitogen-activated protein kinase kinase kinase 14)
- IL2 (interleukin 2)
- VAV3 (vav guanine nucleotide exchange factor 3)
- GRAP2 (GRB2 related adaptor protein 2)
- TEC (tec protein tyrosine kinase)
- GRB2 (growth factor receptor bound protein 2)
- PIK3CA (phosphatidylinositol-4,5-bisphosphate 3-kinase catalytic subunit alpha)
- RAF1 (Raf-1 proto-oncogene, serine/threonine kinase)
- GSK3B (glycogen synthase kinase 3 beta)
- NFKBIE (NFKB inhibitor epsilon)
- PPP3CC (protein phosphatase 3 catalytic subunit gamma)
- TNF (tumor necrosis factor)
- JUN (Jun proto-oncogene, AP-1 transcription factor subunit)
- PIK3CD (phosphatidylinositol-4,5-bisphosphate 3-kinase catalytic subunit delta)
- CHUK (component of inhibitor of nuclear factor kappa B kinase complex)
- MAPK11 (mitogen-activated protein kinase 11)
- CD40LG (CD40 ligand)
- AKT1 (AKT serine/threonine kinase 1)
- SOS2 (SOS Ras/Rho guanine nucleotide exchange factor 2)
- MAPK1 (mitogen-activated protein kinase 1)
- MAP3K8 (mitogen-activated protein kinase kinase kinase 8)
- CDC42 (cell division cycle 42)
- IFNG (interferon gamma)
- CD3D (CD3 delta subunit of T-cell receptor complex)
- PPP3R1 (protein phosphatase 3 regulatory subunit B, alpha)
- PAK2 (p21 (RAC1) activated kinase 2)
- PAK4 (p21 (RAC1) activated kinase 4)
- MAPK12 (mitogen-activated protein kinase 12)
- PAK6 (p21 (RAC1) activated kinase 6)
- CD8A (CD8 subunit alpha)
- VAV1 (vav guanine nucleotide exchange factor 1)
- NFKBIA (NFKB inhibitor alpha)
- IKBKB (inhibitor of nuclear factor kappa B kinase subunit beta)
- FOS (Fos proto-oncogene, AP-1 transcription factor subunit)
- RASGRP1 (RAS guanyl releasing protein 1)
- PAK5 (p21 (RAC1) activated kinase 5)
- NFATC2 (nuclear factor of activated T cells 2)
- KRAS (KRas proto-oncogene, GTPase)
- NFATC3 (nuclear factor of activated T cells 3)
- NFATC1 (nuclear factor of activated T cells 1)
- MAPK13 (mitogen-activated protein kinase 13)
- PLCG1 (phospholipase C gamma 1)
- VAV2 (vav guanine nucleotide exchange factor 2)
- CD4 (CD4 molecule)
- PPP3CA (protein phosphatase 3 catalytic subunit alpha)
- PIK3R1 (phosphoinositide-3-kinase regulatory subunit 1)
- PIK3CB (phosphatidylinositol-4,5-bisphosphate 3-kinase catalytic subunit beta)
- LAT (linker for activation of T cells)
- MAK (male germ cell associated kinase)
- NFKBIB (NFKB inhibitor beta)
- IKBKG (inhibitor of nuclear factor kappa B kinase regulatory subunit gamma)
- MAPK3 (mitogen-activated protein kinase 3)
- CBLB (Cbl proto-oncogene B)
- PPP3R2 (protein phosphatase 3 regulatory subunit B, beta)
- MAP3K7 (mitogen-activated protein kinase kinase kinase 7)
- CDK4 (cyclin dependent kinase 4)
- IL4 (interleukin 4)

Gene list: PMC7310461 F4
Study: PMC7310461
